Organism: Homo sapiens
Source: Enrichr library Virus-Host PPI P-HIPSTer 2020
Set type: human proteins that interact, or are predicted to interact, with a virus or viral protein
Resource: http://phipster.org/

Genes (276):
FGFR1, KIR3DS1, UBQLN4, CA7, PRKCD, VSIG2, PHKG2, CEACAM16, LILRA5, KIR2DL1, PRSS3, FCMR, ADRB2, ICAM1, SQSTM1, BTNL10P, CA14, YWHAH, CTLA4, CD226, SUMO1, TRB, LYZL4, F10, TREML2,
SCN2B, UNC5C, MDM4, EPOR, BAG6, IGF1R, YWHAB, SLAMF8, YWHAG, IL2RA, FLT1, KIR2DS2, MATN4, SPACA3, PSMD4, KDR, TNFRSF1A, ARRB2, Q6P2N6, YWHAZ, RAB11A, A1BG, SUMO2, HSPA4, NPM1,
CD40LG, CD244, ICOSLG, GNB2, BLM, CD2, LYZL1, PSG5, LILRB5, MET, NCR1, ALPK2, CD300LD, IGSF8, FLT4, EGFR, MPZL2, TIMD4, ATP1B1, NECTIN4, ESR1, TRIB3, RAB5C, SPACA5, CEACAM19,
EVL, RAB9B, VSTM2L, NECTIN2, TARS1, TREML4, EZR, B2M, CEACAM4, BRCA1, RAD23B, LILRB4, SIGLEC15, ERBB3, IGSF11, LY6G6F, WASF1, CD3E, ERBB2, CD8B, AMY2A, KAZALD1, RASL12, PLS3, FLNA,
ELAVL1, MT-CO2, LYZL2, ST14, VPREB3, RAP1B, ALPK3, IL1B, HAPLN4, IZUMO1, TNNI1, ILDR1, ITGB1, CTNNB1, CD200R1, IGSF9, GRB2, CELA1, THY1, L1CAM, NRAS, GNAL, BMPR1B, HLA-F, PFAS,
TREM2, KIR3DL2, NCR2, HLA-C, BAG3, RPS27A, CD200R1L, LMO2, GSK3B, TTN, NPTN, SLAMF6, CDC42, PRNP, CA5A, CADM2, CD28, RAB5A, CD8A, ESAM, ABI1, IGSF3, SMN1, ERBB4, STK25,
SRC, CRTAM, TARM1, CA5B, THPO, HLA-B, CD4, RAB6B, SIRPD, PAN2, SLAMF7, ITGB4, TRA, CD79A, SCN4B, RHOA, SCN3B, HHLA2, MPZL3, MPZL1, BACE2, SIRPB1, AMY2B, SIRT1, CADM4,
NECTIN3, VSIG10, TRBV12-3, APC, PRKAA1, KIR2DL3, TRGV3, INSR, CD7, SIRPB2, EP300, VSTM5, VEGFA, HLA-A, KRAS, SRPK2, MATN2, DIRAS3, HGFAC, JAM3, GPA33, SFN, TNF, ITGA4, PDE4D,
ICOS, ITGA2, NRG2, DAAM1, FN1, YWHAE, ITGAL, CUL4B, PILRB, LILRB2, NRCAM, CALR, LILRB1, VSTM2B, BTN3A1, KIR3DP1, APP, TAP2, STAT1, HAPLN2, TMPRSS11B, ITGA10, SIRPA, STAT3, CSNK2A1,
HLA-H, PSG2, VSIG1, CD83, TMPRSS11A, ARHGEF4, LYZ, LRRK1, SIRPG, CDK2, JAM2, UBB, ISG15, HEPACAM, MYOT, VCAM1, HLA-G, RAP1A, MPZ, MXRA8, RPL13, TRIM28, MSN, DIAPH1, VSTM4,
VWF, CD79B, IGSF5, BTN3A2, PTPRB, AMY1A, GNB1, F3, HRAS, FASLG, YWHAQ, CD300E, UBD, ITGB5, HLA-DMA, KIR2DL2, VARS1, TMPRSS11E, NEDD8, VCP, UBC, CDK1, PTPRG, ARF6, FBXW11,
MOG

Gene set: Cowpox virus CPXV194 protein (gene: CPXV194 CDS)
